Organism: Homo sapiens
Source: Harmonizome dataset Pathway Commons Protein-Protein Interactions
Set type: interacting protein
Association: protein-protein associations from low-throughput or high-throughput protein-protein interaction data
Measurement: association by data aggregation

Genes (1):
NRF1

Set: NRN1
neuritin 1. This gene encodes a member of the neuritin family, and is expressed in postmitotic-differentiating neurons of the developmental nervous system and neuronal structures associated with plasticity in the adult. The expression of this gene can be induced by neural activity and neurotrophins. The encoded protein contains a consensus cleavage signal found in glycosylphoshatidylinositol (GPI)-anchored proteins. The encoded protein promotes neurite outgrowth and arborization, suggesting its role in promoting neuritogenesis. Overexpression of the encoded protein may be associated with astrocytoma progression. Alternative splicing results in multiple transcript variants. [provided by RefSeq, Jul 2013] (NCBI Entrez Gene Database, 51299)
Link: http://www.ncbi.nlm.nih.gov/gene/51299
